Organism: Danio rerio
Source: FishEnrichr library Phenotype GeneRIF Predicted zscore
Set type: genes predicted for the term from their co-expression with genes already linked to it

Genes (75):
agt, ajuba, akt2, amotl2a, angptl2b, anxa4, apoc1, bmp2a, cav1, cd2ap, cd36, cdo1, cnn2, col18a1a, col1a1b, col4a5, col4a6, creb3l2, cxadr, cyp3a65, dhrs9, dio1, dlc, dlx3b, dusp6,
enc3, ephb4b, erbb2, erbb3a, erbb3b, f10, fabp1b.1, fabp2, fgfr2, foxa2, fzd2, gamt, gatm, hsd17b4, igf2b, ihha, itgav, itgb1a, jam3b, jupa, klf6a, krt8, leg1.1, met, mvp,
myo1b, myo5b, naca, pllp, plod1a, plxnb2a.1, rab11a, rbp4, rdh1, rpl22l1, rpl5a, sdc2, shbg, slc2a2, slc34a2a, slco1d1, st3gal7, tbx2b, tm4sf4, tm4sf5, ttpa, vclb, vdac2, yap1, ybx1

Set: blastomere
